Organism: Homo sapiens
Source: Harmonizome dataset Sanger Dependency Map Cancer Cell Line Proteomics
Set type: cell line
Association: gene-cell line associations by differential expression of genes across cell lines
Measurement: protein expression by mass spectrometry

Higher abundance (98):
COL1A2, DSC2, XYLT2, HSD17B10, ETHE1, SCARB1, CHMP7, DDX28, CACNA2D1, MRRF, TIPIN, TAP2, CHDH, MTRF1L, NSDHL, LSR, ACADS, RP2, EMC6, MTHFD1L, ZBTB7A, TOR1B, TRPM4, DDX41, PCK2,
BRINP1, TFAM, OS9, ARMC10, CLDN3, GNE, ALDH2, KRR1, PLBD1, ALDH18A1, DIABLO, FAR1, EPCAM, RAB21, PAM16, CAMSAP3, M6PR, DNAJC19, ATXN7L3B, SLC9D1, PKP2, COX6B1, AIFM1, UBN1, ABHD11,
LSG1, PITPNM1, NKRF, CMAS, SURF6, DDX54, TST, POF1B, NOP2, ISOC2, QSER1, LAMTOR4, HIBCH, RDH13, HMCES, FUNDC2, REXO4, SCAMP2, SPOUT1, TIMM10B, ASB9, BRI3BP, RNF149, GLYCTK, MARS2,
TSPAN3, DNAJB12, HNRNPAB, ABT1, SUPV3L1, STX3, RBM42, MMAB, LIN7C, CASK, MLEC, BDH1, ACAA1, ERP29, PEX16, TMEM41B, TMX2, MISP, SLC12A2, LYAR, HS1BP3, DOCK2, PPP2R5C

Lower abundance (97):
- ACACA (acetyl-CoA carboxylase alpha)
- AGA (aspartylglucosaminidase)
- AIDA (axin interactor, dorsalization associated)
- AMFR (autocrine motility factor receptor)
- ARFGEF1 (ARF guanine nucleotide exchange factor 1)
- ARL6IP4 (ARF like GTPase 6 interacting protein 4)
- ARMC6 (armadillo repeat containing 6)
- ASCC1 (activating signal cointegrator 1 complex subunit 1)
- BOLA1 (bolA family member 1)
- BPTF (bromodomain PHD finger transcription factor)
- BSDC1 (BSD domain containing 1)
- CASP2 (caspase 2)
- CDC42BPB (CDC42 binding protein kinase beta)
- CENPF (centromere protein F)
- CHAMP1 (chromosome alignment maintaining phosphoprotein 1)
- CHD2 (chromodomain helicase DNA binding protein 2)
- CLDN1 (claudin 1)
- CLIC4 (CLIC family member 4)
- CUL1 (cullin 1)
- DACT3 (dishevelled binding antagonist of beta catenin 3)
- DBN1 (drebrin 1)
- DHX36 (DEAH-box helicase 36)
- DHX40 (DEAH-box helicase 40)
- DIS3L2 (DIS3 like 3'-5' exoribonuclease 2)
- DTYMK (deoxythymidylate kinase)
- DZIP3 (DAZ interacting zinc finger protein 3)
- EHBP1L1 (EH domain binding protein 1 like 1)
- EPHX1 (epoxide hydrolase 1)
- EPSTI1 (epithelial stromal interaction 1)
- FAAH (fatty acid amide hydrolase)
- FAF1 (Fas associated factor 1)
- FBXO22 (F-box protein 22)
- FKBP1A (FKBP prolyl isomerase 1A)
- FNBP1L (formin binding protein 1 like)
- FTO (FTO alpha-ketoglutarate dependent dioxygenase)
- GALK1 (galactokinase 1)
- GOLGA1 (golgin A1)
- GTSE1 (G2 and S-phase expressed 1)
- HDLBP (high density lipoprotein binding protein)
- HIP1 (huntingtin interacting protein 1)
- IL1R2 (interleukin 1 receptor type 2)
- ITCH (itchy E3 ubiquitin protein ligase)
- ITSN2 (intersectin 2)
- KDSR (3-ketodihydrosphingosine reductase)
- LGALSL (galectin like)
- LINC01254 (long independently transcribed non-coding RNA 1254)
- MACF1 (microtubule actin crosslinking factor 1)
- MAD2L2 (mitotic arrest deficient 2 like 2)
- MAP3K7 (mitogen-activated protein kinase kinase kinase 7)
- MLLT11 (MLLT11 transcription factor 7 cofactor)
- MORF4L1 (mortality factor 4 like 1)
- NDUFAF5 (NADH:ubiquinone oxidoreductase complex assembly factor 5)
- NFIA (nuclear factor I A)
- NME3 (NME/NM23 nucleoside diphosphate kinase 3)
- NMT1 (N-myristoyltransferase 1)
- NUDT3 (nudix hydrolase 3)
- OLFM4 (olfactomedin 4)
- OPA3 (outer mitochondrial membrane lipid metabolism regulator OPA3)
- OSBPL9 (oxysterol binding protein like 9)
- PABPC3 (poly(A) binding protein cytoplasmic 3)
- PALM3 (paralemmin 3)
- PHF20L1 (PHD finger protein 20 like 1)
- PIP4K2A (phosphatidylinositol-5-phosphate 4-kinase type 2 alpha)
- POGZ (pogo transposable element derived with ZNF domain)
- PPFIBP1 (PPFIB scaffold protein 1)
- PPP2R5D (protein phosphatase 2 regulatory subunit B'delta)
- PRKAR1A (protein kinase cAMP-dependent type I regulatory subunit alpha)
- PRKCA (protein kinase C alpha)
- PSMG1 (proteasome assembly chaperone 1)
- RAB22A (RAB22A, member RAS oncogene family)
- RBMS1 (RNA binding motif single stranded interacting protein 1)
- RHEB (Ras homolog, mTORC1 binding)
- RNF214 (ring finger protein 214)
- RNF25 (ring finger protein 25)
- RPS15 (ribosomal protein S15)
- RXRB (retinoid X receptor beta)
- SPC24 (SPC24 component of NDC80 kinetochore complex)
- SPDL1 (spindle apparatus coiled-coil protein 1)
- SPECC1 (sperm antigen with calponin homology and coiled-coil domains 1)
- SRP68 (signal recognition particle 68)
- STAMBPL1 (STAM binding protein like 1)
- STAU2 (staufen double-stranded RNA binding protein 2)
- TMA16 (translation machinery associated 16 homolog)
- TMX3 (thioredoxin related transmembrane protein 3)
- TOM1L1 (target of myb1 like 1 membrane trafficking protein)
- TP53RK (TP53 regulating kinase)
- TRAPPC1 (trafficking protein particle complex subunit 1)
- TRBV7-1 (T cell receptor beta variable 7-1 (non-functional))
- TUBB3 (tubulin beta 3 class III)
- TXNIP (thioredoxin interacting protein)
- UBA3 (ubiquitin like modifier activating enzyme 3)
- UBL3 (ubiquitin like 3)
- USP19 (ubiquitin specific peptidase 19)
- UTRN (utrophin)
- VAT1 (vesicle amine transport 1)
- VCPIP1 (valosin containing protein interacting protein 1)
- ZCRB1 (zinc finger CCHC-type and RNA binding motif containing 1)

Gene set: T84
Link: https://cellmodelpassports.sanger.ac.uk/passports/SIDM00782
